# Hypertrophic chondrocyte, Articular Cartilage

Organism: Homo sapiens
Source: CellMarker 2.0
Tissue: Articular Cartilage
Condition: normal

Marker genes (12):
- BHLHE41 (basic helix-loop-helix family member e41): experiment (PMID 30026257)
- COL10A1 (collagen type X alpha 1 chain): experiment (PMID 30026257)
- CRISPLD1 (cysteine rich secretory protein LCCL domain containing 1): experiment (PMID 30026257)
- IBSP (integrin binding sialoprotein): experiment (PMID 30026257)
- MEF2C (myocyte enhancer factor 2C): experiment (PMID 30026257)
- PLCG2 (phospholipase C gamma 2): experiment (PMID 30026257)
- RMRP (RNA component of mitochondrial RNA processing endoribonuclease): experiment (PMID 30026257)
- RNU6-2 (RNA, U6 small nuclear 2): experiment (PMID 30026257)
- S100A1 (S100 calcium binding protein A1): experiment (PMID 30026257)
- SCIN (scinderin): experiment (PMID 30026257)
- VTRNA1-1 (vault RNA 1-1): experiment (PMID 30026257)
- WWP2 (WW domain containing E3 ubiquitin protein ligase 2): experiment (PMID 30026257)

Cell Ontology: CL:0000743
Papers: Single-cell RNA-seq analysis reveals the progression of human osteoarthritis. Annals of the rheumatic diseases 2019 (PMID 30026257)
